uracil catabolic process
Rattus norvegicus, Gene Ontology annotations

The chemical reactions and pathways resulting in the breakdown of uracil, 2,4-dioxopyrimidine, one of the pyrimidine bases occurring in RNA, but not in DNA.

Identifier: GO:0006212
Synonyms: uracil breakdown; uracil catabolism; uracil degradation
Parent terms: is a pyrimidine nucleobase catabolic process; is a uracil metabolic process
Aspect: biological process
Evidence codes: IBA biological aspect of ancestor; IDA direct assay; ISO sequence orthology; ISS sequence or structural similarity

Genes annotated directly (2):
- Dpys (dihydropyrimidinase): involved in, IDA PMID:8307005; ISO
- Dpyd (dihydropyrimidine dehydrogenase): involved in, ISS; IBA; ISO
